Organism: Mus musculus
Source: miEAA, miRTarBase mature

microRNAs (11):
mmu-miR-466a-5p mmu-miR-466k mmu-miR-466c-5p mmu-miR-466i-5p mmu-miR-466d-5p mmu-miR-466b-5p mmu-miR-466e-5p mmu-miR-466l-5p mmu-miR-1187 mmu-miR-466o-5p mmu-miR-466p-5p

microRNA set: Calcr
